microRNA set: GO0009408 response to heat
Species: Mus musculus
Database: miEAA, miRWalk GO mature

microRNAs (7):
mmu-miR-324-3p, mmu-miR-9-5p, mmu-miR-122-5p, mmu-miR-135b-5p, mmu-miR-1a-3p, mmu-miR-26a-5p, mmu-miR-181a-5p
